PMC2908618__F7
Homo sapiens, Harmonizome dataset PFOCR Pathway Figure Associations 2023

Elucidating the CXCL12/CXCR4 Signaling Network in Chronic Lymphocytic Leukemia through Phosphoproteomics Analysis (Pathway Figure Optical Character Recognition, )

Study: PMC2908618
Link: https://pfocr.wikipathways.org/figures/PMC2908618__F7.html
Set type: pathway

Genes (8):
- CXCL12 (C-X-C motif chemokine ligand 12)
- CXCR4 (C-X-C motif chemokine receptor 4)
- LSP1 (lymphocyte specific protein 1)
- MAPKAPK2 (MAPK activated protein kinase 2)
- MTOR (mechanistic target of rapamycin kinase)
- PDCD4 (programmed cell death 4)
- PDK1 (pyruvate dehydrogenase kinase 1)
- PDK2 (pyruvate dehydrogenase kinase 2)
